Organism: Homo sapiens
Source: Harmonizome dataset HMDB Metabolites of Enzymes
Set type: metabolite
Association: protein-metabolite associations by manual literature curation
Measurement: association by literature curation

Genes (34):
APOA1 APOA4 APOA5 APOB APOC3 APOE CD36 CEL CES1 CETP CPT1A CPT1B CPT2 DGAT1 DGAT2 LIPA LIPC LIPE LIPF LIPG LPL MGLL MOGAT1 MOGAT2 MOGAT3
MTTP P4HB PLB1 PNLIP PNLIPRP1 PNLIPRP2 PNPLA3 PNPLA4 SLC27A1

Gene list: TG(20:0/20:3n6/20:0)
Link: http://www.hmdb.ca/metabolites/HMDB45945
